# norepinephrine metabolic process (GO:0042415)

Organism: Mus musculus
Source: miEAA, GO Annotations indirect mature

microRNAs (43):
- mmu-miR-1187
- mmu-miR-1198-5p
- mmu-miR-124-3p
- mmu-miR-148a-3p
- mmu-miR-15a-5p
- mmu-miR-1892
- mmu-miR-1933-3p
- mmu-miR-1b-5p
- mmu-miR-3074-2-3p
- mmu-miR-3102-5p
- mmu-miR-324-3p
- mmu-miR-338-3p
- mmu-miR-362-5p
- mmu-miR-431-5p
- mmu-miR-466a-5p
- mmu-miR-466b-3p
- mmu-miR-466c-3p
- mmu-miR-466d-5p
- mmu-miR-466e-5p
- mmu-miR-466f-3p
- mmu-miR-466h-5p
- mmu-miR-466i-5p
- mmu-miR-466j
- mmu-miR-466k
- mmu-miR-466l-5p
- mmu-miR-466m-3p
- mmu-miR-466m-5p
- mmu-miR-466n-5p
- mmu-miR-466o-3p
- mmu-miR-466p-3p
- mmu-miR-466p-5p
- mmu-miR-511-3p
- mmu-miR-511-5p
- mmu-miR-5120
- mmu-miR-532-5p
- mmu-miR-541-5p
- mmu-miR-669e-5p
- mmu-miR-669m-5p
- mmu-miR-677-5p
- mmu-miR-703
- mmu-miR-706
- mmu-miR-741-3p
- mmu-miR-9-5p
